Organism: Macaca mulatta
Source: Gene Ontology annotations
Aspect: biological process
Evidence codes: IEA electronic annotation

Genes annotated directly (1):
- CD300A (CD300a molecule): involved in, IEA

GO term: negative regulation of phagocytosis, engulfment
Any process that stops, prevents, or reduces the frequency, rate or extent of the internalization of bacteria, immune complexes and other particulate matter or of an apoptotic cell by phagocytosis.
Identifier: GO:0060101
Parent terms: is a negative regulation of phagocytosis; is a regulation of phagocytosis, engulfment; is a negative regulation of membrane invagination
Regulates: negatively regulates phagocytosis, engulfment
